# TSHZ2 (teashirt zinc finger homeobox 2)

Organism: Homo sapiens
Source: ChEA3 tissue library, retina
Content: genes co-expressed with the factor in samples of this tissue

Co-expressed genes (300):
UMODL1, MOG, SCGB1D2, SGK3, MAP3K15, HOMER2, AARD, TLR5, NCAM2, NPFFR1, RPL23AP87, PRDM11, SOX6, SLC16A10, LIMD1, UGT8, GRIK4, XYLB, RPL23AP7, IGSF10, SYT17, SLC47A1, ACAT1, AFMID, TMEM144,
LCNL1, S1PR5, SLC4A5, QPRT, FLVCR2, RBM47, EPO, SLC25A30, AC093642.5, TRPM3, PGCKA1, TFCP2L1, MYRIP, UBD, PTGR2, RGMA, FLT3, ACE2, SETMAR, NUDT9, STIM2, SULT1C2, UBE2D4, INTS6, GAB1,
RP11-166B2.1, ZNF677, ACACB, AHCYL2, TMEM229B, FYB2, ZNF554, TBC1D1, ZNF28, PRKX, CYP7A1, ZNF766, PPARA, KREMEN1, SMCO4, RASGRP3, CRYBG1, ZNF761, MINDY1, ZNF665, GALNT6, BEST1, OBSCN-AS1, PPFIBP2, TMEM192,
SLC7A2, HRH2, TPGS2, NAV3, GLUD2, CYB5A, TMEM191C, RP11-420K14.1, RP11-231C14.4, KLHL3, CYP2S1, SLC5A8, STRIP2, CYYR1, RPS23P4, HPN, ERBB4, RABGAP1L, FTO, GH1, FZD4, TMEM235, FAM74A4, PRKAB1, GALC,
CFHR3, GSTA2, ACSS1, FOXRED2, PARM1, CCDC160, RP11-807H22.5, MTRNR2L6, PRLR, OPCML, CALCB, ALG13, SCAI, EYA3, CXCL16, PRCP, ARSD, DYDC1, CLUHP4, CARS1P1, PRR23C, FLRT3, SERPINE3, ZNF826P, HAAO,
NHSL2, ZIM3, SHANK2, MTND4P12, GHR, IGSF22, CROCC2, COLEC12, MYH8, PPP1R13B, CPQ, ZNF542P, ASRGL1, EDA, TEKT3, ZNF440, RBM43, LDLRAD1, ZNF486, AURKC, DENND1C, C1R, NKAP, KIF13B, AKAP3,
COX6B2, MMAA, ZNF566, RP11-270M14.1, HNF4A, CCL25, SIRPB2, TRPM1, PON3, ZNF548, SCNN1B, MTRNR2L10, CHDH, MYBPC2, GRAMD2A, TATDN2P3, MITF, SLC5A5, CCDC127, GPR156, ADGRG5, CTD-2554C21.2, ZNF90P3, SLC2A12, OR1J4,
PRKAG3, SLC51B, CPXM2, C1S, SLC44A3-AS1, RP11-353N4.5, CNDP1, GGT5, RP11-126F18.2, KRT42P, USP6, SMOC2, SERPINF1, PMP2, SCGB2B2, NANOS1, MTATP8P1, ADAMTSL3, GPR157, FAM124B, C2, SLC5A1, OPHN1, DMRTC1, AC093166.3,
DENND2C, NF1P9, ZNF345, LIPF, TNFAIP8, ZNF626, GGT1, ARL5AP2, AC007347.1, SLC35G1, RNLS, GGA2, ZNF630, UGT3A2, TUBGCP5, SLC46A1, RNF152, MAOB, AC068279.3, AC073072.6, NUDT6, POU2AF3, SLC13A3, HMGB3P18, TRIM66,
RP11-848P1.9, PDP2, MTND4P27, SLC9B1P3, SLC6A13, SPDYE22P, RPL23AP82, RPL21P135, FAM78B, USP53, FAM174B, BMP7, UOX, RP13-130D24.1, RP1-130L23.1, MTND5P29, TMEM116, MTCO2P12, RP11-461G12.2, SLC36A2, PLIN5, SLCO1A2, BCAS4, NR1H4, ZFP82,
ASB2, OR6C64P, RP11-208P4.1, NWD1, SLC33A1, PLEKHH1, AL132640.1, ARL17A, MS4A8, MTND3P9, RP3-449O17.1, RP3-437C15.1, EIF3EP2, ZNF226, MTND6P15, MTND5P11, GRAP2, FGFR2, DUSP18, MTCYBP3, ERVV-1, MCTP2, MTCYBP11, ENPP2, CYP3A43,
MKNK1, RPL23AP66, MARVELD2, RPL3L, ITPRID1, SRRM1P3, EMP2, USP46, CYP27C1, MTND6P22, ADRA1A, MMP26, MTND3P3, PRUNE1P1, PDLIM1P3, MTND2P15, DEFB128, LIPG, EPB41L4B, MFAP3L, GAGE1, AC090154.1, CA6, ERP44, FER1L6
